Organism: Xenopus tropicalis
Source: Alliance of Genome Resources curated wild-type expression

Genes expressed here (314):
- fzd4 (frizzled class receptor 4): (NF stage 15, RNA in situ) PMID:25224223
- foxi2: (NF stage 32, RNA in situ) PMID:15763210
- rap2a: (NF stage 28, RNA in situ) PMID:29290587
- cdx4: (NF stage 20, RNA in situ) PMID:11803576; (NF stage 29 and 30, RNA in situ) PMID:11803576; 2 more
- tubb2b: (NF stage 15, RNA in situ) PMID:21726669; (NF stage 17, RNA in situ) PMID:15763209; 6 more
- taar1: (NF stage 66, RNA in situ) PMID:19490026
- th: (NF stage 66, RNA in situ) PMID:28295297
- ppip5k1: (NF stage 39, RNA in situ) PMID:22275214; (NF stage 35 and 36, RNA in situ) PMID:22275214
- foxa1: (NF stage 26 to 27, RNA in situ) PMID:12508233; (NF stage 40, RNA in situ) PMID:12508233; 1 more
- kcnh6 (potassium channel, voltage gated eag related subfamily H, member 6): (NF stage 28, RNA in situ) PMID:36335122
- sox2: (NF stage 33 and 34, RNA in situ) PMID:24722637; (NF stage 28, RNA in situ) PMID:15763209; 1 more
- ntn1: (NF stage 29 and 30 to 31, RNA in situ) PMID:16836993
- eomes: (NF stage 23, RNA in situ) PMID:16321373; (NF stage 25, RNA in situ) PMID:16321373; 2 more
- fgf22: (NF stage 35 and 36, RNA in situ) PMID:19322767; (NF stage 23 to 28, RNA in situ) PMID:19322767
- csnk1g1 (casein kinase 1 gamma 1): (NF stage 20, RNA in situ) PMID:18472403; (NF stage 20 to 28, RNA in situ) PMID:18472403; 1 more
- dscam: (NF stage 27, RNA in situ) PMID:25088188; (NF stage 33 and 34, RNA in situ) PMID:25088188
- cpe: (NF stage 28, RNA in situ) PMID:29709598
- spry3 (sprouty RTK signaling antagonist 3): (NF stage 28, RNA in situ) PMID:21062861; (NF stage 40, RNA in situ) PMID:21062861; 1 more
- tle5: (NF stage 22, RNA in situ) PMID:20356955; (NF stage 28, RNA in situ) PMID:20356955
- neurog2 (neurogenin 2): (NF stage 41 to 43, RNA in situ) PMID:19161242; (NF stage 15, RNA in situ) PMID:19161242; 2 more
- krt19: (NF stage 28, RNA in situ) PMID:26774488
- xkr9: (NF stage 28, RNA in situ) PMID:18472403; (NF stage 20 to 28, RNA in situ) PMID:18472403
- tmem150c: (NF stage 18 to 22, RNA in situ) PMID:15614783; (NF stage 22, RNA in situ) PMID:15614783
- stk3: (NF stage 45, RNA in situ) PMID:23873372
- tfap2a: (NF stage 22, RNA in situ) PMID:19123129
- spry1: (NF stage 28, RNA in situ) PMID:21062861
- calu: (NF stage 29 and 30, RNA in situ) PMID:15763210
- sox7: (NF stage 20 to 33/34, RNA in situ) PMID:18472403
- pxdn: (NF stage 33 and 34, RNA in situ) PMID:15614763; (NF stage 27, RNA in situ) PMID:15614763; 2 more
- elavl3: (NF stage 33 and 34, RNA in situ) PMID:12782277; (NF stage 33 and 34, RNA in situ) PMID:14745953; 1 more
- tlx3: (NF stage 28, RNA in situ) PMID:21062861
- fezf2: (NF stage 35 and 36, RNA in situ) PMID:25224223; (NF stage 32, RNA in situ) PMID:25224223; 1 more
- yap1: (NF stage 40, RNA in situ) PMID:20979024; (NF stage 35 and 36, RNA in situ) PMID:20979024; 2 more
- utp4: (NF stage 28, RNA in situ) PMID:27784267; (NF stage 28 to 29/30, RNA in situ) PMID:27784267
- etv1: (NF stage 29 and 30, RNA in situ) PMID:15763210; (NF stage 13, RNA in situ) PMID:15763210; 1 more
- olfr520: (NF stage 55, RNA in situ) PMID:22509266
- shh: (NF stage 14 to 15, RNA in situ) PMID:15737935; (NF stage 14, RNA in situ) PMID:15737935; 2 more
- ric8a: (NF stage 22, RNA in situ) PMID:21726669; (NF stage 25, RNA in situ) PMID:21726669; 7 more
- tcof1: (NF stage 35 and 36 to 40, RNA in situ) PMID:27784267; (NF stage 28 to 29/30, RNA in situ) PMID:27784267; 1 more
- nkx2-4: (NF stage 23, RNA in situ) PMID:16321373
- foxa2: (NF stage 25, RNA in situ) PMID:21215266
- mecr: (NF stage 33 and 34, RNA in situ) PMID:18472403
- fbxl7: (NF stage 22, RNA in situ) PMID:25971704; (NF stage 28, RNA in situ) PMID:25971704; 1 more
- numb: (NF stage 4 (8-cell) to 28, RNA in situ) PMID:24125469
- pax3: (NF stage 28, RNA in situ) PMID:15763210
- ebag9 (estrogen receptor binding site associated, antigen, 9): (NF stage 33 and 34, RNA in situ) PMID:18472403; (NF stage 20 to 33/34, RNA in situ) PMID:18472403
- pacrg: (NF stage 45, RNA in situ) PMID:23351225; (NF stage 17, RNA in situ) PMID:23351225; 2 more
- cdx1: (NF stage 29 and 30, RNA in situ) PMID:11803576; (NF stage 20, RNA in situ) PMID:11803576; 1 more
- neo1: (NF stage 32, RNA in situ) PMID:16836993
- fgfr1: (NF stage 40, RNA in situ) PMID:19322767; (NF stage 28, RNA in situ) PMID:19322767; 2 more
- fzd10 (frizzled class receptor 10): (NF stage 28, RNA in situ) PMID:15763209
- mnx1 (motor neuron and pancreas homeobox 1): (NF stage 28 to 32, RNA in situ) PMID:21062861
- fgf23: (NF stage 23 to 28, RNA in situ) PMID:19322767
- rpl26l1: (NF stage 28, RNA in situ) PMID:27784267; (NF stage 40, RNA in situ) PMID:27784267
- dnajc19: (NF stage 29 and 30, RNA in situ) PMID:15763210
- aplnr: (NF stage 37 and 38, RNA in situ) PMID:19123129
- irx2: (NF stage 18, RNA in situ) PMID:11532909
- dnajc15: (NF stage 20 to 33/34, RNA in situ) PMID:18472403; (NF stage 33 and 34, RNA in situ) PMID:18472403
- emx1l: (NF stage 23, RNA in situ) PMID:16321373
- ranbp1: (NF stage 39, RNA in situ) PMID:22275214
- itgb1: (NF stage 45, RNA in situ) PMID:20977901
- btbd3 (BTB (POZ) domain containing 3): (NF stage 33 and 34, RNA in situ) PMID:26774488
- tbx20: (NF stage 33 and 34, RNA in situ) PMID:16477648; (NF stage 29 and 30, RNA in situ) PMID:16477648; 1 more
- nup188: (NF stage 26 to 35/36, RNA in situ) PMID:21282601
- cul1: (NF stage 45 to 66, RNA in situ) PMID:16396913; (NF stage 28, RNA in situ) PMID:15763209
- rax: (NF stage 15, RNA in situ) PMID:25224223; (NF stage 24, RNA in situ) PMID:25224223
- numbl: (NF stage 5 (16-cell) to 28, RNA in situ) PMID:24125469; (NF stage 28, RNA in situ) PMID:24125469
- rpsa: (NF stage 28, RNA in situ) PMID:30337486; (NF stage 24, RNA in situ) PMID:30337486
- ywhae: (NF stage 25, RNA in situ) PMID:15763210
- six6: (NF stage 32, RNA in situ) PMID:28501477; (NF stage 24, RNA in situ) PMID:25224223
- gna13: (NF stage 26, RNA in situ) PMID:30297374; (NF stage 27, RNA in situ) PMID:27613600; 2 more
- mab21l2: (NF stage 15, RNA in situ) PMID:25224223
- wwtr1: (NF stage 35 and 36, RNA in situ) PMID:20979024; (NF stage 20, RNA in situ) PMID:20979024; 3 more
- stmn2: (NF stage 22 to 37/38, RNA in situ) PMID:16525062
- hsf3: (NF stage 20, RNA in situ) PMID:18472403; (NF stage 33 and 34, RNA in situ) PMID:18472403
- fgf10: (NF stage 35 and 36, RNA in situ) PMID:19322767; (NF stage 29 and 30, RNA in situ) PMID:19322767
- pes1: (NF stage 28, RNA in situ) PMID:15763210
- rock2: (NF stage 33 and 34 to 35/36, RNA in situ) PMID:21282601; (NF stage 26 to 29/30, RNA in situ) PMID:21282601
- tcf12: (NF stage 22, RNA in situ) PMID:21828274; (NF stage 32, RNA in situ) PMID:21828274
- pla2g2e: (NF stage 66 to adult, RNA in situ) PMID:11304801
- katnal2: (NF stage 37 and 38, RNA in situ) PMID:30096282
- fgfr4: (NF stage 28 to 40, RNA in situ) PMID:19322767; (NF stage 28, RNA in situ) PMID:19322767; 3 more
- dct: (NF stage 35 and 36, RNA in situ) PMID:18721802; (NF stage 33 and 34, RNA in situ) PMID:27595926; 2 more
- fbxo16: (NF stage 28 to 66, RNA in situ) PMID:25971704; (NF stage 22 to 28, RNA in situ) PMID:25971704; 1 more
- ap1m1 (adaptor related protein complex 1 subunit mu 1): (NF stage 32, RNA in situ) PMID:17112317
- ccdc85c: (NF stage 18, RNA in situ) PMID:21089078; (NF stage 28, RNA in situ) PMID:21089078; 2 more
- pitx2 (paired like homeodomain 2): (NF stage 28 to 31, RNA in situ) PMID:27593162; (NF stage 28, RNA in situ) PMID:30337486; 2 more
- fgf4: (NF stage 35 and 36, RNA in situ) PMID:19322767; (NF stage 28, RNA in situ) PMID:19322767; 2 more
- fgf1: (NF stage 28 to 40, RNA in situ) PMID:19322767; (NF stage 35 and 36, RNA in situ) PMID:19322767; 2 more
- foxg1: (NF stage 32, RNA in situ) PMID:25224223; (NF stage 21, RNA in situ) PMID:25224223; 6 more
- hes4: (NF stage 39, RNA in situ) PMID:22275214
- neurog1: (NF stage 20 to 22, RNA in situ) PMID:19161242; (NF stage 20 to 22, RNA in situ) PMID:21956895; 6 more
- gnai2: (NF stage 27 to 33/34, RNA in situ) PMID:27613600; (NF stage 33 and 34, RNA in situ) PMID:27613600; 1 more
- onecut1: (NF stage 35 and 36, RNA in situ) PMID:19705447; (NF stage 35 and 36, RNA in situ) PMID:21215266; 6 more
- bop1: (NF stage 20 to 21, RNA in situ) PMID:21089078; (NF stage 28, RNA in situ) PMID:21089078
- uba5: (NF stage 32, RNA in situ) PMID:17112317
- dusp4 (dual specificity phosphatase 4): (NF stage 40, RNA in situ) PMID:18472403; (NF stage 19 to 40, RNA in situ) PMID:18472403; 1 more
- vangl2: (NF stage 28, RNA in situ) PMID:15763209; (NF stage 28, RNA in situ) PMID:15763210
- cpeb3: (NF stage 37 and 38, RNA in situ) PMID:18472403; (NF stage 18 to 39, RNA in situ) PMID:18472403
- srd5a3: (NF stage 31, RNA in situ) PMID:27373510; (NF stage 41, RNA in situ) PMID:27373510; 3 more
- fndc3b: (NF stage 39, RNA in situ) PMID:22275214
- elavl2: (NF stage 33 and 34, RNA in situ) PMID:18472403; (NF stage 20 to 33/34, RNA in situ) PMID:18472403
- tp53: (NF stage 26 to 33/34, RNA in situ) PMID:29478923
- hoxa1: (NF stage 24 to 33/34, RNA in situ) PMID:31450588
- zmcm3 (Putative ortholog of dNA replication licensing factor MCM3): (NF stage 39, RNA in situ) PMID:22275214
- cdx2: (NF stage 29 and 30, RNA in situ) PMID:19097192; (NF stage 29 and 30, RNA in situ) PMID:11803576; 1 more
- laptm4a: (NF stage 29 and 30, RNA in situ) PMID:15763210
- neurod1 (neuronal differentiation 1): (NF stage 29 and 30, RNA in situ) PMID:20206618; (NF stage 28, RNA in situ) PMID:20206618; 1 more
- ezh2: (NF stage 32, RNA in situ) PMID:22562205; (NF stage 25, RNA in situ) PMID:22562205
- srd5a2: (NF stage 31, RNA in situ) PMID:27373510; (NF stage 41, RNA in situ) PMID:27373510; 1 more
- cldn8.4: (NF stage 35 and 36, RNA in situ) PMID:18492243
- tbx2: (NF stage 29 and 30 to 33/34, RNA in situ) PMID:16477648; (NF stage 25, RNA in situ) PMID:16477648; 3 more
- clk2: (NF stage 29 and 30, RNA in situ) PMID:31270814; (NF stage 20, RNA in situ) PMID:31270814; 1 more
- spry4: (NF stage 39, RNA in situ) PMID:22275214; (NF stage 28, RNA in situ) PMID:21062861
- kdm6b: (NF stage 25, RNA in situ) PMID:22562205; (NF stage 32, RNA in situ) PMID:22562205
- rgma: (NF stage 29 and 30 to 31, RNA in situ) PMID:16836993; (NF stage 32, RNA in situ) PMID:16836993
- parg: (NF stage 17, RNA in situ) PMID:23351225; (NF stage 23, RNA in situ) PMID:23351225
- foxd4l1: (NF stage 29 and 30, RNA in situ) PMID:15763210; (NF stage 18 to 20, RNA in situ) PMID:15555577; 1 more
- wnt3: (NF stage 22, RNA in situ) PMID:17436276; (NF stage 28, RNA in situ) PMID:17436276; 3 more
- sox6: (NF stage 28 to 32, RNA in situ) PMID:25453832; (NF stage 18 to 23, RNA in situ) PMID:25453832; 2 more
- supt6h: (NF stage 20 to 28, RNA in situ) PMID:18472403; (NF stage 28, RNA in situ) PMID:18472403; 1 more
- tph1: (NF stage 66, RNA in situ) PMID:28295297
- tra2a: (NF stage 29 and 30, RNA in situ) PMID:15763210
- sall4: (NF stage 18, RNA in situ) PMID:24715458; (NF stage 15, RNA in situ) PMID:24715458
- kdm6a: (NF stage 25, RNA in situ) PMID:22562205; (NF stage 32, RNA in situ) PMID:22562205
- srsf3: (NF stage 20, RNA in situ) PMID:18472403; (NF stage 20 to 33/34, RNA in situ) PMID:18472403; 1 more
- znrf3: (NF stage 23, RNA in situ) PMID:31934854; (NF stage 35 and 36, RNA in situ) PMID:31934854
- gnas: (NF stage 24, RNA in situ) PMID:27613600; (NF stage 23 to 24, RNA in situ) PMID:27613600; 1 more
- eya1: (NF stage 29 and 30, RNA in situ) PMID:15763210
- sp8: (NF stage 33 and 34, RNA in situ) PMID:24722637; (NF stage 26, RNA in situ) PMID:24722637
- greb1: (NF stage 33 and 34 to 35/36, RNA in situ) PMID:21282601; (NF stage 26 to 29/30, RNA in situ) PMID:21282601
- zic3: (NF stage 28, RNA in situ) PMID:15763209
- fgf7: (NF stage 35 and 36, RNA in situ) PMID:19322767
- tgfbr2: (NF stage 33 and 34 to 35/36, RNA in situ) PMID:21282601
- tp53inp1: (NF stage 26 to 33/34, RNA in situ) PMID:29478923
- tbxt: (NF stage 15, RNA in situ) PMID:21726669
- gadd45a (growth arrest and DNA damage inducible alpha): (NF stage 20 to 21, RNA in situ) PMID:21089078
- gxylt1: (NF stage 39, RNA in situ) PMID:22275214
- me2: (NF stage 49 to 55, RNA in situ) PMID:22085734
- irx1: (NF stage 24 to 28, RNA in situ) PMID:30529252
- wnt4 (Wnt family member 4): (NF stage 14, RNA in situ) PMID:19268445; (NF stage 21, RNA in situ) PMID:20805504
- fgf14: (NF stage 35 and 36, RNA in situ) PMID:19322767
- sulf1: (NF stage 35 and 36, RNA in situ) PMID:24768893; (NF stage 32, RNA in situ) PMID:18617162; 6 more
- idh1 (isocitrate dehydrogenase 1 (NADP+)): (NF stage 49 to 55, RNA in situ) PMID:22085734
- rbm28: (NF stage 35 and 36 to 40, RNA in situ) PMID:27784267; (NF stage 28, RNA in situ) PMID:27784267; 1 more
- bmp4: (NF stage 27, RNA in situ) PMID:11677055
- ddx43: (NF stage 17 to 18, RNA in situ) PMID:21089078; (NF stage 20 to 21, RNA in situ) PMID:21089078; 1 more
- srsf5: (NF stage 40, RNA in situ) PMID:18472403; (NF stage 20, RNA in situ) PMID:18472403; 2 more
- ctnnbl1: (NF stage 19, RNA in situ) PMID:14745953
- osr2: (NF stage 33 and 34, RNA in situ) PMID:22791896
- ntrk2: (NF stage 28, RNA in situ) PMID:21062861
- hes6.2: (NF stage 22, RNA in situ) PMID:11959828
- fgf12: (NF stage 28 to 35/36, RNA in situ) PMID:19322767; (NF stage 40, RNA in situ) PMID:19322767
- not: (NF stage 28, RNA in situ) PMID:25756904
- fgf13: (NF stage 23 to 35/36, RNA in situ) PMID:19322767; (NF stage 35 and 36 to 40, RNA in situ) PMID:19322767; 2 more
- ndrg3: (NF stage 28 to 60, RNA in situ) PMID:26864492; (NF stage 23, RNA in situ) PMID:26864492; 1 more
- npnt: (NF stage 39, RNA in situ) PMID:20977901; (NF stage 29 and 30, RNA in situ) PMID:20977901; 1 more
- zfp36: (NF stage 26, RNA in situ) PMID:26154316; (NF stage 18, RNA in situ) PMID:26154316
- tle2: (NF stage 22, RNA in situ) PMID:20356955; (NF stage 22 to 23, RNA in situ) PMID:20356955; 1 more
- phf20l1: (NF stage 20 to 28, RNA in situ) PMID:18472403; (NF stage 20, RNA in situ) PMID:18472403
- znf326: (NF stage 29 and 30, RNA in situ) PMID:15763210
- kdm2b: (NF stage 22 to 28, RNA in situ) PMID:25971704
- akirin2: (NF stage 33 and 34, RNA in situ) PMID:28193841; (NF stage 29 and 30, RNA in situ) PMID:28193841; 1 more
- ptprk: (NF stage 25, RNA in situ) PMID:31934854
- kiss1r: (NF stage 66 to adult, RNA in situ) PMID:19164475
- lrrc8a: (NF stage 18, RNA in situ) PMID:21282601; (NF stage 26 to 29/30, RNA in situ) PMID:21282601; 1 more
- fgfr2: (NF stage 28, RNA in situ) PMID:19322767; (NF stage 35 and 36 to 40, RNA in situ) PMID:19322767; 1 more
- zgpat: (NF stage 28, RNA in situ) PMID:15763209
- ascl4: (NF stage 18, RNA in situ) PMID:11532909; (NF stage 18, RNA in situ) PMID:12421719
- zbtb43: (NF stage 10 to 20, RNA in situ) PMID:25403746; (NF stage 24 to 33/34, RNA in situ) PMID:25403746
- trmt2a: (NF stage 39, RNA in situ) PMID:22275214
- wnt2: (NF stage 33 and 34 to 35/36, RNA in situ) PMID:25156440
- csnk1d (casein kinase 1 delta): (NF stage 24, RNA in situ) PMID:15763209
- zc3h3 (zinc finger CCCH-type containing 3): (NF stage 23, RNA in situ) PMID:16192311
- cdknx: (NF stage 27, RNA in situ) PMID:12782277
- tle4: (NF stage 28, RNA in situ) PMID:21089078
- dyrk1a: (NF stage 26, RNA in situ) PMID:31263215; (NF stage 40, RNA in situ) PMID:32467234; 5 more
- galnt11: (NF stage 18, RNA in situ) PMID:21282601; (NF stage 26 to 35/36, RNA in situ) PMID:21282601
- lhx1: (NF stage 28, RNA in situ) PMID:20206618
- wdr73: (NF stage 33 and 34, RNA in situ) PMID:18472403; (NF stage 18 to 33/34, RNA in situ) PMID:18472403; 1 more
- mchr2: (NF stage 66, RNA in situ) PMID:24662390
- foxa4: (NF stage 29 and 30, RNA in situ) PMID:15763210
- gsx1: (NF stage 25, RNA in situ) PMID:19097192; (NF stage 47, RNA in situ) PMID:19097192; 7 more
- mhc1-uda: (NF stage 39, RNA in situ) PMID:22275214; (NF stage 35 and 36, RNA in situ) PMID:22275214
- src: (NF stage 19, RNA in situ) PMID:28765332
- tle1: (NF stage 22, RNA in situ) PMID:20356955; (NF stage 28, RNA in situ) PMID:20356955
- ncapg (non-SMC condensin I complex subunit G): (NF stage 39, RNA in situ) PMID:22275214
- tbx6: (NF stage 29 and 30, RNA in situ) PMID:15763210
- en2: (NF stage 25 to 26, RNA in situ) PMID:16321373; (NF stage 28, RNA in situ) PMID:20206618; 3 more
- scn1a: (NF stage 18, RNA in situ) PMID:12351707
- mcc (mutated in colorectal cancers): (NF stage 35 and 36, RNA in situ) PMID:25183869; (NF stage 25, RNA in situ) PMID:25183869
- nog2: (NF stage 25, RNA in situ) PMID:15567718; (NF stage 35 and 36, RNA in situ) PMID:15567718; 4 more
- nop58 (NOP58 ribonucleoprotein): (NF stage 39, RNA in situ) PMID:22275214
- fbxo41: (NF stage 22 to 28, RNA in situ) PMID:25971704; (NF stage 22, RNA in situ) PMID:25971704
- gsx2 (GS homeobox 2): (NF stage 24 to 25, RNA in situ) PMID:19097192; (NF stage 27 to 31, RNA in situ) PMID:19097192; 5 more
- osr1: (NF stage 33 and 34, RNA in situ) PMID:22791896
- spaca5l.2: (NF stage 20 to 32, RNA in situ) PMID:18472403; (NF stage 20, RNA in situ) PMID:18472403
- rps19: (NF stage 28, RNA in situ) PMID:27784267
- rgs3: (NF stage 39, RNA in situ) PMID:22275214
- slc1a2: (NF stage 39, RNA in situ) PMID:22275214
- fgfr3: (NF stage 23, RNA in situ) PMID:19322767; (NF stage 28, RNA in situ) PMID:19322767; 3 more
- gnaq: (NF stage 28, RNA in situ) PMID:15763210; (NF stage 27 to 33/34, RNA in situ) PMID:27613600; 1 more
- mgrn1: (NF stage 39, RNA in situ) PMID:22275214
- neurog3: (NF stage 20 to 22, RNA in situ) PMID:19161242; (NF stage 41 to 43, RNA in situ) PMID:19161242; 1 more
- slc39a12: (NF stage 17, RNA in situ) PMID:23716681; (NF stage 28, RNA in situ) PMID:23716681; 1 more
- inka1: (NF stage 28, RNA in situ) PMID:15763210; (NF stage 17, RNA in situ) PMID:15763210
- hoxb3: (NF stage 22, RNA in situ) PMID:20206618; (NF stage 29 and 30, RNA in situ) PMID:20206618
- serbp1: (NF stage 28, RNA in situ) PMID:15763210
- pdlim5: (NF stage 29 and 30, RNA in situ) PMID:15763210
- insm1: (NF stage 39, RNA in situ) PMID:19705447; (NF stage 33 and 34, RNA in situ) PMID:19705447; 2 more
- sulf2 (sulfatase 2): (NF stage 35 and 36, RNA in situ) PMID:20206618; (NF stage 28, RNA in situ) PMID:20206618; 6 more
- ptch2: (NF stage 35 and 36, RNA in situ) PMID:24768893; (NF stage 23, RNA in situ) PMID:24768893
- rps17: (NF stage 28, RNA in situ) PMID:27784267; (NF stage 28 to 29/30, RNA in situ) PMID:27784267
- arfgap2: (NF stage 32, RNA in situ) PMID:17112317
- otx2: (NF stage 17, RNA in situ) PMID:25468942; (NF stage 15, RNA in situ) PMID:25224223; 8 more
- rspo3: (NF stage 22 to 44, RNA in situ) PMID:15469841; (NF stage 17, RNA in situ) PMID:18842812; 2 more
- gadd45g (growth arrest and DNA damage inducible gamma): (NF stage 17 to 18, RNA in situ) PMID:21089078; (NF stage 40, RNA in situ) PMID:18472403; 3 more
- nkx2-1: (NF stage 23, RNA in situ) PMID:16321373; (NF stage 37 and 38, RNA in situ) PMID:30337486
- atoh1: (NF stage 27, RNA in situ) PMID:9224669; (NF stage 22, RNA in situ) PMID:9224669; 1 more
- nrxn1: (NF stage 32, RNA in situ) PMID:16323076
- apoc1: (NF stage 20, RNA in situ) PMID:28695961
- rfx2: (NF stage 27 to 29/30, RNA in situ) PMID:30205038
- fubp1: (NF stage 33 and 34, RNA in situ) PMID:18472403; (NF stage 20, RNA in situ) PMID:18472403
- ptch1: (NF stage 45, RNA in situ) PMID:32631816
- chrd: (NF stage 28, RNA in situ) PMID:15763210
- rhou: (NF stage 29 and 30, RNA in situ) PMID:15763210
- hey1: (NF stage 21, RNA in situ) PMID:15763210; (NF stage 29 and 30, RNA in situ) PMID:15763210
- ccndx: (NF stage 29 and 30, RNA in situ) PMID:15763210
- dsel: (NF stage 29 and 30, RNA in situ) PMID:27101845
- myo18b: (NF stage 32, RNA in situ) PMID:17112317
- nol11: (NF stage 28, RNA in situ) PMID:25756904; (NF stage 26 to 35/36, RNA in situ) PMID:25756904
- skp1: (NF stage 29 and 30, RNA in situ) PMID:17651506
- lhx9: (NF stage 31, RNA in situ) PMID:19097192
- ndrg2: (NF stage 24, RNA in situ) PMID:26864492; (NF stage 22 to 28, RNA in situ) PMID:26864492
- msx1: (NF stage 14 to 15, RNA in situ) PMID:19097192; (NF stage 33 and 34, RNA in situ) PMID:24722637; 2 more
- zmym2: (NF stage 28, RNA in situ) PMID:21089078; (NF stage 24, RNA in situ) PMID:21089078; 2 more
- rps29: (NF stage 28, RNA in situ) PMID:27784267; (NF stage 22, RNA in situ) PMID:27784267; 1 more
- sri: (NF stage 29 and 30, RNA in situ) PMID:17651506
- dlg5: (NF stage 35 and 36, RNA in situ) PMID:32631816
- sobp: (NF stage 33 and 34, RNA in situ) PMID:21089078; (NF stage 24, RNA in situ) PMID:21089078
- psd4: (NF stage 37 and 38, RNA in situ) PMID:23171430
- dlx5: (NF stage 31, RNA in situ) PMID:19097192; (NF stage 26, RNA in situ) PMID:15763209; 1 more
- ulk4: (NF stage 15 to 66, RNA in situ) PMID:25637795
- isl1: (NF stage 37 and 38, RNA in situ) PMID:19123125; (NF stage 28, RNA in situ) PMID:20206618; 2 more
- sox21 (SRY-box 21): (NF stage 29 and 30, RNA in situ) PMID:15763210; (NF stage 20, RNA in situ) PMID:15763210
- dnajc27: (NF stage 39, RNA in situ) PMID:22275214
- id3: (NF stage 19, RNA in situ) PMID:14745953
- mchr1.2: (NF stage 66, RNA in situ) PMID:24662390
- taar2 (trace amine associated receptor 2): (NF stage 66, RNA in situ) PMID:19490026
- fgf19: (NF stage 23, RNA in situ) PMID:19322767
- nog: (NF stage 25, RNA in situ) PMID:15567718; (NF stage 35 and 36, RNA in situ) PMID:15567718; 3 more
- kpnb1: (NF stage 39, RNA in situ) PMID:22275214
- mchr1: (NF stage 66, RNA in situ) PMID:24662390
- fgf8: (NF stage 28, RNA in situ) PMID:21062861; (NF stage 28, RNA in situ) PMID:19322767; 10 more
- calhm2: (NF stage 33 and 34, RNA in situ) PMID:26774488
- dio2: (NF stage 2 (2-cell) to 43, RNA in situ) PMID:17073826
- srd5a1 (steroid-5-alpha-reductase, alpha polypeptide 1 (3-oxo-5 alpha-steroid delta 4-dehydrogenase alpha 1)): (NF stage 31, RNA in situ) PMID:27373510; (NF stage 21, RNA in situ) PMID:27373510; 4 more
- pcmtd1: (NF stage 33 and 34, RNA in situ) PMID:18472403; (NF stage 20 to 33/34, RNA in situ) PMID:18472403
- fosl1: (NF stage 42, RNA in situ) PMID:31121318; (NF stage 37 and 38, RNA in situ) PMID:31121318
- zbtb2: (NF stage 28, RNA in situ) PMID:15763209
- rpl35a (ribosomal protein L35a): (NF stage 28 to 29/30, RNA in situ) PMID:27784267
- snai2: (NF stage 28, RNA in situ) PMID:20206618; (NF stage 22, RNA in situ) PMID:20206618; 1 more
- hnrnpu: (NF stage 29 and 30, RNA in situ) PMID:15763210; (NF stage 28, RNA in situ) PMID:15763210
- fgf20: (NF stage 28 to 40, RNA in situ) PMID:19322767; (NF stage 23 to 35/36, RNA in situ) PMID:19322767; 1 more
- ndrg4: (NF stage 23, RNA in situ) PMID:26864492; (NF stage 28, RNA in situ) PMID:26864492
- nkx6-1: (NF stage 14 to 15, RNA in situ) PMID:19097192
- gbx2.2: (NF stage 18, RNA in situ) PMID:24722637
- aurka: (NF stage 32, RNA in situ) PMID:17112317; (NF stage 39, RNA in situ) PMID:22275214
- adamts9: (NF stage 27, RNA in situ) PMID:29935379; (NF stage 33 and 34, RNA in situ) PMID:29935379; 1 more
- hoxb9: (NF stage 25, RNA in situ) PMID:16321373
- crb2: (NF stage 28, RNA in situ) PMID:30996265; (NF stage 45, RNA in situ) PMID:30996265
- sox8: (NF stage 28, RNA in situ) PMID:20206618; (NF stage 22 to 23, RNA in situ) PMID:20206618; 3 more
- epha4: (NF stage 15, RNA in situ) PMID:21726669; (NF stage 35 and 36, RNA in situ) PMID:21726669; 4 more
- kazn: (NF stage 18, RNA in situ) PMID:18498100
- fgf3: (NF stage 28 to 40, RNA in situ) PMID:19322767; (NF stage 28, RNA in situ) PMID:20206618; 5 more
- rap1a: (NF stage 28, RNA in situ) PMID:29290587
- pax6: (NF stage 15, RNA in situ) PMID:25224223; (NF stage 15, RNA in situ) PMID:25724657; 7 more
- bdnf: (NF stage 28, RNA in situ) PMID:21062861
- pa2g4: (NF stage 14, RNA in situ) PMID:21089078; (NF stage 33 and 34, RNA in situ) PMID:21089078; 2 more
- pax2 (paired box 2): (NF stage 35 and 36 to 37/38, RNA in situ) PMID:23171430; (NF stage 18, RNA in situ) PMID:12711535; 6 more
- csnk2b: (NF stage 18 to 40, RNA in situ) PMID:18472403; (NF stage 33 and 34, RNA in situ) PMID:21089078; 4 more
- gbx2: (NF stage 14, RNA in situ) PMID:19268445
- spry2: (NF stage 29 and 30, RNA in situ) PMID:15763210; (NF stage 28, RNA in situ) PMID:21062861
- col8a1: (NF stage 35 and 36, RNA in situ) PMID:22275214; (NF stage 39, RNA in situ) PMID:22275214
- l1cam: (NF stage 45, RNA in situ) PMID:30996265; (NF stage 28, RNA in situ) PMID:30996265
- KIAA0586 (KIAA0586): (NF stage 29 and 30, RNA in situ) PMID:18472403
- rapgef5: (NF stage 28, RNA in situ) PMID:29290587
- akr1d1: (NF stage 25, RNA in situ) PMID:27373510; (NF stage 31 to 41, RNA in situ) PMID:27373510; 2 more
- lhx2 (LIM homeobox 2): (NF stage 21, RNA in situ) PMID:25224223; (NF stage 24, RNA in situ) PMID:25224223
- rps7: (NF stage 28, RNA in situ) PMID:27784267; (NF stage 22, RNA in situ) PMID:27784267; 1 more
- scn2a: (NF stage 22 to 37/38, RNA in situ) PMID:16525062
- tcf7: (NF stage 21, RNA in situ) PMID:12711535; (NF stage 32, RNA in situ) PMID:12711535; 2 more
- srsf7: (NF stage 28 to 35/36, RNA in situ) PMID:15763209
- ogt: (NF stage 19, RNA in situ) PMID:14745953
- snrpd1: (NF stage 32, RNA in situ) PMID:18472403
- rpl15 (ribosomal protein L15): (NF stage 28, RNA in situ) PMID:27784267
- sox3: (NF stage 28, RNA in situ) PMID:20206618; (NF stage 28, RNA in situ) PMID:25756904; 1 more
- g6pd: (NF stage 49 to 55, RNA in situ) PMID:22085734
- gpat2: (NF stage 37 and 38, RNA in situ) PMID:22564474; (NF stage 33 and 34, RNA in situ) PMID:22564474; 1 more
- egr2: (NF stage 25 to 26, RNA in situ) PMID:16321373; (NF stage 14, RNA in situ) PMID:19268445; 2 more
- arx: (NF stage 18, RNA in situ) PMID:25224223; (NF stage 25, RNA in situ) PMID:25224223; 3 more
- tcf3: (NF stage 19, RNA in situ) PMID:15763210; (NF stage 32, RNA in situ) PMID:21828274; 1 more
- arc: (NF stage 66, RNA in situ) PMID:20602363
- ssbp1: (NF stage 39, RNA in situ) PMID:22275214
- dnah9: (NF stage 27 to 29/30, RNA in situ) PMID:30205038
- pax8: (NF stage 40, RNA in situ) PMID:20977901; (NF stage 28, RNA in situ) PMID:20977901; 1 more
- dll1: (NF stage 18, RNA in situ) PMID:16879817
- ahctf1: (NF stage 29 and 30, RNA in situ) PMID:18472403
- nek2l: (NF stage 26 to 29/30, RNA in situ) PMID:21282601; (NF stage 27, RNA in situ) PMID:26493400; 2 more
- nucks1: (NF stage 28, RNA in situ) PMID:15763210
- rps14: (NF stage 28, RNA in situ) PMID:27784267; (NF stage 28 to 29/30, RNA in situ) PMID:27784267
- mcmbp: (NF stage 39, RNA in situ) PMID:22275214
- foxj1: (NF stage 27 to 29/30, RNA in situ) PMID:30205038
- cops2: (NF stage 29 and 30, RNA in situ) PMID:18472403; (NF stage 20, RNA in situ) PMID:18472403

Further genes annotated to more specific terms (71):
- atp1a1 (ATPase Na+/K+ transporting subunit alpha 1)
- shank3 (SH3 and multiple ankyrin repeat domains 3)
- oc90 (otoconin 90)
- vsx1
- dcun1d3 (DCN1, defective in cullin neddylation 1, domain containing 3)
- tmem114 (transmembrane protein 114)
- msc (musculin)
- six3 (SIX homeobox 3)
- sfrp1 (secreted frizzled-related protein 1)
- wnt16 (Wnt family member 16)
- bambi (BMP and activin membrane-bound inhibitor)
- triap1 (TP53 regulated inhibitor of apoptosis 1)
- gpx3 (glutathione peroxidase 3)
- trpc2 (transient receptor potential cation channel subfamily C member 2)
- tbx5 (T-box 5)
- usp21 (ubiquitin specific peptidase 21)
- mafb (v-maf avian musculoaponeurotic fibrosarcoma oncogene homolog B)
- lurap1 (leucine rich adaptor protein 1)
- znf84 (zinc finger protein 84)
- itgb1bp2 (integrin subunit beta 1 binding protein 2)
- adam23 (ADAM metallopeptidase domain 23)
- alpl (alkaline phosphatase, liver/bone/kidney)
- dio3 (deiodinase, iodothyronine, type 3)
- myb (MYB proto-oncogene, transcription factor)
- myc (MYC proto-oncogene, bHLH transcription factor)
- obp (olfactory binding protein)
- fosl2 (FOS-like antigen 2)
- agr3 (anterior gradient 3, protein disulphide isomerase family member)
- crx (cone-rod homeobox)
- prkacb (protein kinase cAMP-activated catalytic subunit beta)
- sbds (SBDS ribosome assembly guanine nucleotide exchange factor)
- ppp1r14b (protein phosphatase 1 regulatory inhibitor subunit 14B)
- sox9 (SRY-box 9)
- mical2 (microtubule associated monooxygenase, calponin and LIM domain containing 2)
- tpo (thyroid peroxidase)
- idh2 (isocitrate dehydrogenase 2 (NADP+), mitochondrial)
- fgf9 (fibroblast growth factor 9)
- ndrg1 (N-myc downstream regulated 1)
- rab32 (RAB32, member RAS oncogene family)
- thdl17 (thyroid hormone down-regulated protein (gene 17))
- tk1 (thymidine kinase 1)
- crygdl.43 (crystallin gamma D like gene 43)
- bmp2 (bone morphogenetic protein 2)
- tub (TUB bipartite transcription factor)
- ddx39a (DEAD-box helicase 39A)
- ovol2 (ovo like zinc finger 2)
- angptl4 (angiopoietin like 4)
- fgf2 (fibroblast growth factor 2)
- tyr (tyrosinase)
- stk17a (serine/threonine kinase 17a)
- ptmap12 (prothymosin alpha like)
- prdx2 (peroxiredoxin 2)
- dusp11 (dual specificity phosphatase 11)
- wnt9a (wingless-type MMTV integration site family member 9A)
- gtf2f1 (general transcription factor IIF subunit 1)
- tbx1 (T-box 1)
- foxn4 (forkhead box N4)
- wnt9b (Wnt family member 9B)
- foxj1.2 (forkhead box J1, gene 2)
- egr3 (early growth response 3)
- foxe3 (forkhead box E3)
- mcidas (multiciliate differentiation and DNA synthesis associated cell cycle protein)
- fgf6 (fibroblast growth factor 6)
- thdl18 (thyroid hormone down-regulated protein (gene 18))
- mab21l1 (mab-21-like 1)
- srsf12 (serine/arginine-rich splicing factor 12)
- rpl38 (ribosomal protein L38)
- vwa8 (von Willebrand factor A domain containing 8)
- hesx1 (HESX homeobox 1)
- ckb (creatine kinase, brain)
- lrr1 (leucine rich repeat protein 1)

Structure: nervous system
Anatomical system that has as its parts the brain and spinal cord, nerves, ganglia, and parts of the receptor organs and that receives and interprets stimuli and transmits impulses to the effector organs.
Identifier: XAO:0000177
Parent terms: is a anatomical system
Child terms with annotated genes: sensory system (298)
